Organism: Homo sapiens
Source: Harmonizome dataset TISSUES Text-mining Tissue Protein Expression Evidence Scores
Set type: tissue
Association: protein-tissue associations from automated text-mining of biomedical literature
Measurement: association by text-mining

Genes (1649):
INS TNNT2 DNAH8 TNNI3 MB AKT1 RYR1 DMD MYOD1 CS TPM1 PLN ACE NPPA MYH6 MYOG MSTN TTN TGFB1 IGF1 KNG1 NOS3 EDN1 SOD2 CALD1
GJA1 CALM3 CALM2 CALM1 FN1 MYLK PIK3C2A PYGM PYGB PYGL TNF UCP3 CASQ1 CASQ2 MMP2 CACNA1S IL1B FBXO32 TAC1 CD34 IRS1 PPARG CAT CASP3 FGF2
NPR1 GATA4 GUCY2C RYR2 MYF5 INSR PFKM EDNRA ALB MYOCD MMP9 IL6 MGAM SRF PDGFB MTOR TAGLN MYH11 ATP2A2 JUN ACHE PCNA CD68 ADCY2 CCN2
SCN4A HBA2 CALCA CAV3 CRP HBA1 TIMP1 GPX1 SMUG1 VEGFA PDE5A DECR1 MYL2 BAX PPARA LPL MMP1 NPPB GPX5 GPX4 MYEF2 GOT2 MYBPC1 HK1 CCL2
NEB DAG1 PAX7 MYF6 CKM PTGS2 MEF2C REN QDPR SMAD2 KCNMA1 LEP VCL SLC8A1 ATIC CAST APOE RPS6KB1 UCP2 DCN MYL12A TNC MMP3 ATP2A1 ADRB2
GLB1 DNTT MYBPC3 ESR1 ADRB1 GAPDH TP53 STAT3 EIF4EBP1 FOS ICAM1 FGF1 ADM NOTCH1 SMTN VWF BCHE NPY HSPA4 OXTR CD36 CSN3 PPARGC1A DYSF HMOX1
ACTG1 GAA SRC PPP1R12A VIP VCAM1 UTRN MAPK3 SMAD3 TRDN AGTR1 SPP1 FABP3 LMNA GOT1 PGR ALPP KCNJ11 SGCD F8 ALPL ALPG RPS6 PLA2G1B TIMP2
ACTB HK2 HIF1A CAV1 GJA5 TPM2 PAX3 CAPN3 PPP1R14A LDHA PKLR GCG PKM MMP13 MDH2 PGF CTF1 NPS FOXO1 RYR3 NKX2-5 BGN SCN5A MAPK14 SIRT1
MDH1 SGCA AMPD1 CAPN2 NOX4 CRYAB UCP1 PLAT BMP2 NOS2 TFAM DNM2 NT5E MPO CSRP3 TBX5 SCARB2 NPPC SERPINE1 CD44 CKB SLC2A1 GJC1 NFAT5 PLG
KIF21A TRPC1 SCARB1 KCNA5 CCND1 KCNJ8 ELN RAC1 MYL1 HADH CTSD RAC3 VCAN ATP11A PSMC6 AR ACTC1 MSLNL CDH1 NOX1 MYBPC2 MAPK8 ACTA1 KCNJ2 MEF2A
PTH NOTCH3 CKMT2 MBTPS1 JAK2 CA3 MYL3 MLX CDH2 NGF YIPF1 ANGPT1 NOTCH4 CLCN1 ABCC8 LDLR ANXA5 MYOM2 TNMD PDE4A TSPO F3 UTS2 BMP4 EDA
KCNQ1 ACTA2 ENO2 NR3C2 PDGFRB MYH7 TLR4 HBEGF CSN1S1 MFN2 MMP14 LAMA2 TACR2 EMD ANKRD1 FLT1 MYLK3 ACACB EIF4E CMA1 CTSB CKMT1A TBC1D4 MCAT PPARD
MME CXCL12 AVP NFKBIA CKMT1B TRPC6 G6PD ADRA1D IL1A ACP3 CD4 OBSCN COL1A2 P2RX1 FKBP1A AGT ACAN ADRA1A IGF1R PKP2 EDN3 EGFR IRS2 LOX PDGFA
COL1A1 SYP EGR1 CNN1 CST7 SMAD7 ADIPOR1 KDR THBS1 PTGIR GSK3B TGFB3 ITGA2B EEF2 THY1 WT1 PDE8B CTSS NR3C1 HCN4 DES COMP TBC1D1 MUSK TNNI1
GRK2 EIF4G1 AKT2 LIPE MYH1 CXCL8 SLN ENO3 ADA SST ADO NOS1 CDK2 TACR1 BNIP3 S100A1 GSR CASP8 CASP9 SEBOX KRT7 S100A4 DMPK AK1 GNE
ZFPM1 PVALB COX4I1 GSN TGFB2 TRPV1 PRKG1 SLC16A3 F2R TRPC3 PTEN IGFBP5 MYRF ILK PARP1 IDH2 AKR1B1 CDKN1A PXN GNAQ ADORA1 CREB1 IGF2 ACE2 ETV3
NFATC3 SLC27A1 GSTA1 CYBA ANK1 SLC16A4 LAX1 STIM1 DSP TSC2 PTPA HMGCR GSTA4 FTH1 APOB MYH2 HDAC5 CAPN15 GSTA3 BCL2 GSTA2 TNNT1 SGCG UCN ISL1
PDGFRA HSPA1A FXYD1 FTL BAG2 MGP TBXA2R PTHLH FST NES KCNE1 PROM1 RNASEH2A TH ROCK1 TIMP3 HDAC9 BCL2L1 JPH2 IGFBP3 HSP90AA1 PLAU TRIM63 GAL CDH5
BECN1 ADRB3 PTGDS HDAC4 CASK PTPN1 ASPSCR1 FGFR1 MLANA KRT5 ADRA1B MYH4 EIF2AK3 SELP GATA6 TNFRSF11B PPP1R3A FOXO3 TBX1 ROCK2 CHKB SOCS3 CDK4 TNFRSF1B AOC2
IL10 RDH11 JUP TIMP4 CHAT MYOT RCAN1 ANO1 CAMK2G MEF2D F2 CA2 RETN TRPC4 POMC SCD PTPN11 AMPD3 ACTG2 PNPLA2 HLA-DOB PNMA2 SCN8A MYH3 TRIM72
APLNR PRKAG3 CCK STK11 GFAP ROCK1P1 GHRL ANKRD2 ADIPOR2 AOC3 NCAM1 PTGS1 FBN1 LDHB SCN3A COLQ MET KRT8 GYG1 BMP7 MLN ESR2 KRT14 KIT GJA4
TBX18 F2RL1 PPP1R1A OLR1 SREBF1 ITGA2 ACTN2 CAMK2B CALR AAAS SELE IL1RN MLC1 ITPR1 HAND2 TNNT3 CAMP GRP TTR CYP2J2 MYLK2 NPR3 CALCRL TNNI2 ITPR3
TERF2 FASN PTGER4 HRAS TRPC7 MTM1 HADHA ERBB2 S1PR2 EDNRB DLL1 ITGAM KLF4 TGFBR2 FMOD KCNH2 ANGPT2 TF MBNL1 NTS BMPR2 ACO2 HSPD1 NRG1 FXN
PPIF NFATC1 NRF1 CDKN1B CHRNA4 STAT1 MLYCD ITGA7 ZHX2 F9 DCD ORAI1 AMH ELANE PABPN1 RUNX2 LDB3 PRKD1 SPARC AGER KMT2A GNA11 SHH CNR1 BAG1
RGS2 ANK2 SOD3 BGLAP PRG4 MLNR GNA15 KCNA4 CFL2 MYL12B PGAM2 SLC18A3 FASLG TNFRSF1A RAMP1 CTH RPIA RAMP2 TRPM4 LDHC RAPSN SOX9 CTSL SYPL2 MYOZ1
HRH1 SERPINH1 VASP HMGB1 TXN MESP1 PLIN5 PDE3A SGCB OGDH TLR2 LYZ MAPT COL3A1 OGT ARHGEF12 LEPR MRTFA TRPV4 ASPH GUSB PLA2G4A HTR3A TBX20 MCAM
MIF PTGIS PTPN3 IL17A MYL6 GH1 HSF1 SERPINC1 IAPP SMAD4 PPP3CB FABP4 TGFBR1 TPM3 RING1 LGALS3 VDR P2RY2 HCN2 CCR2 RB1 SYNM MMP7 LHB SELENON
DPP4 KLF5 GHR APOA1 PCLAF LDHAL6A BDNF PDE4D IGFBP1 RRAD MNX1 MYH9 SACS CABIN1 MYOZ2 GRB2 GDF7 DDIT3 ANG RGS5 SIRT3 NAMPT HAND1 NAV1 CHRM3
KCNA2 CNTF SLC9A1 TNS1 JAG1 ECE1 BSG PRKN ALK HAS2 CBS GYS1 CDH11 FNDC5 CSRP2 ELP1 IKBKB RPTOR FLNC CD79A CRAT DMRTA1 CSF2 TBXAS1 CRH
EPHX2 GLUL UBE2H LUM BDKRB2 SCN1B EFS B3GAT1 FGFR2 AGL LDHAL6B CDC42 MAP1LC3B NR4A3 SLC25A4 FKRP MYPN BPGM TNFRSF12A UNC45B TBX2 CTRL PRKAG2 MYH10 FHL1
SDC4 NTF3 SLC25A16 CD59 H3-3B H3-3A LAMB2 IGFBP2 IL18 CD163 CCN1 H3-7 NOG TPI1 ADCY6 SPHK1 CRHR2 CLCN3 NGFR CHGA SIX4 SIX1 SMYD1 KCNE2 CASR
P2RX3 HEY2 TRPC5 DUOX1 PFN2 C5AR1 PPP3CA ACVR2B RAC2 RGS4 PMP22 CD40LG LPA MYOM1 SRL TAFAZZIN BDKRB1 SNTA1 KCNJ4 DSG2 CDKN2A NANOG PTGES SSPN MKI67
TCAP MRTFB CYP11B2 MCM8 MYBPH ESAM SRI MEOX2 CPT2 GJB6 AKAP1 PGAM1 NGDN COL5A1 IL4 ACYP1 DUOX2 TYRO3 CTNNBIP1 LAMP2 MAP3K5 MMP8 SUCLG2 FOXO4 ACYP2
TRPM7 RAMP3 SIRPA CARD17P FGF21 KLK1 KCNJ12 MAP2K3 SDC2 PLIN1 ATG7 CYP27A1 KCNN3 POLG SDF4 RIPK4 VEGFB THBS4 PDYN NEBL CAV2 PTCH1 ERBB4 DBH ANXA7
GDNF NFE2L2 CAPN1 MIR21 CXCL10 FGF6 AMY2A SCX SKI KLF10 XIRP2 CACNA1C GDF5 FKTN COMT PLCG1 PPIG NFATC4 GBE1 KCNQ5 TMOD1 DLK1 MFN1 TJP1 FGF7
UBE2K S1PR1 KCNN4 STAT6 DDIT4 SIX5 PDPN ITGB1 SLC2A4 THBD KAT5 MAP4 TMSB4X CPT1A HSPA8 PRRC2A EDN2 COL18A1 MYL11 PURB ACADVL GPI KRT20 KLF15 FHL2
TAP1 PHB2 GDF6 DUX4L6 TMOD4 IL15 CCL5 ATP6AP2 ADAM33 KIN ANO5 CNBP EPO MSX2 HSD11B1 PAK1 GAST PFN1 AIFM1 SP1 HMGA2 PLIN2 IL13 XDH POTEI
AKAP7 CHRM2 S1PR3 MAPK9 IGFBP4 MIR145 ALDOA PPP1CA SLC6A7 ANXA6 RBPJ ERG JPH1 TNXB TNXA KCNIP2 LAP3 MIB1 ACT ODC1 MECOM CDKN1C CALB2 GPER1 PIK3CG
PTPN12 AHSG COL4A6 BMP2K S100A9 MYH8 PFKFB3 TES HRC MAP2K1 G6PC1 TMEM43 POTEF ALDH2 DNM1L GAS6 MAPK1 GLS ATP2B1 ADAM12 GLS2 PLEK PPM1G GHSR CORIN
GDF15 PLA2G2A FH ZFPM2 FSTL1 PTBP1 MMP10 FOXK1 UTS2R IGLV2-8 PTPRD CACNA1G GATA5 KCNJ5 ATG5 BBOX1 CELF1 VDAC1 SPTB NPTXR S100B ADK EIF2S1 PGK1 FUT4
SMPD2 PDGFC ADAMTS5 TYMP ENTPD2 LBX1 MYD88 FSTL3 KCNMB1 FGF10 APPL1 MDM2 ESRRA IL2 CYSLTR2 ITGA4 NR4A1 PPP1CB HMOX2 SAR1A LYVE1 PDLIM3 JSRP1 KL EWSR1
EPOR SMN2 PHOX2A ADAMTS4 HEY1 KCNC1 FGD1 BIN1 CACNA1H NMU ID1 YY1 DDR2 DUX4L8 CD38 PPIA TBK1 PITX2 CCL3 HGF COG2 XIAP TEF GCK KRT18
TCF21 HAS1 IGF2R OXCT1 TFPI B2M ID2 BMP10 MAPKAPK2 TACR3 ADSS2 CD40 NMT1 POPDC1 HSPB2 AMPD2 WNT3A TPTE CRHR1 PDE3B CEBPD IRX4 SCO2 RHEB GLE1
TBX3 MMP12 TNFSF13B P2RX2 SLC16A1 BCKDHA CD55 ABCC9 ULK1 TG HJV SELENOW CAPNS1 PPP2CA OSM PKN1 NF1 OPA1 UBA52 GSK3A RAB1B PHF12 GRK5 CCR5 THBS2
PFN4 UCN2 TIE1 ATF6 SNTB1 CARD16 HAS3 ARF3 GDF11 LGALS1 MIR133B TUBA1A ARRB1 DSC2 ATP2A3 PLCL1 BIRC5 PDE1A AQP1 KCNE3 RAP2B RPS6KA5 PTGFR GGT1 RPS6KA1
TFRC MED12 XIRP1 GCH1 CHI3L1 CLCA4 VLDLR TGM2 TXNIP HRH2 FBP1 KRT19 MAPK7 ANGPTL4 AHNAK CRIP2 ARHGDIA SIK1 SERPINA4 FBN2 REL BMPR1A COL6A1 FAT1 AQP4
SOX2 PAPSS1 GPR83 NLE1 GLP1R SLC38A2 CCL11 MSC PPP1CC VGLL2 PADI4 CXCL1 CLCA1 NTF4 ADORA2A NT5C1A CX3CL1 EIF2B5 WNT11 RGS3 EXT1 ELAVL1 CFTR FGFR4 P2RY6
JMJD6 FURIN HDAC1 PRSS21 CTSC KCNA1 ACACA CSK RAPGEF3 PPP1R2 FLNA COQ9 PIK3CB CST3 CLCA2 ADCYAP1 MMUT PDGFD DGAT1 RBMS1 HDAC2 PIDD1 HSPB1 MPIG6B P2RX4
ACKR5 SEPSECS PDP1 MON1A EEF1A1 HSPB8 MKX MAP2 LSR GABARAPL1 ADAMTS3 PDE1C NEXN TFE3 VEGFC PROS1 CHRNE CSNK2B PTK2B CTSK ITGA5 ST8SIA2 GNRH1 BMP1 PPBP
TRPV2 PGC SERPINB6 TP63 LARS1 OSTN CAMKK2 CMYA5 CRIP3 TRIM54 TRPM8 TRAF6 LPIN1 TERT PTK2 SLC3A2 CXADR FGF4 SHBG EHMT1 VIM MBP AKAP13 DICER1 HPR
CD47 SRCIN1 CCL13 AFP CREG1 RALA LATS2 PYY EXTL1 IFI30 PI3 PER2 SLC2A2 SMN1 CACNG1 INPPL1 ALDOC FBLN5 CTNNB1 HEXIM1 HSPB6 XBP1 ATG12 NRP1 HP
PAPPA PAX2 KCNQ4 TNFSF11 MAPK11 ACKR1 KCNAB1 CNOT2 ADAM17 PITX1 ABCA1 ALDOB CXCR4 TWNK CX3CR1 BCS1L ADGRL4 IGFBP6 STAC3 CDH13 ADAMTS1 RELA SLC2A4RG CISH PDLIM5
EGLN3 PTPRC JAK1 NDUFA1 SMTNL1 CKLF SLC8A2 LPP STX4 PER1 HSD11B2 CIB1 PRDX5 CTTN LIPC FGFRL1 IRAG1 CFL1 LIFR TEAD4 APAF1 ANXA2 TNFSF10 EEF1A1P6 NDUFB9
AHR TSPAN7 CA5B RBP4 AIF1 CFD FOXP2 SOX6 LIPG ARHGEF25 DGKZ ANK3 PKD1 OPRM1 MMP25 PNOC PPP3CC CCND2 PGRMC1 PTH1R P2RX7 CSRP1 PLA2G10 MYOC CR1
ID3 SGCE MMD SHF CHRNA1 TRIM55 KCNIP4 BHLHE22 UGP2 AGAP2 GSTM2 PALLD MTO1 AXL ADAMTS7 IL33 FBL F7 PGM5 SLC25A20 TLR3 MTMR14 PRF1 WFIKKN2 WNT1
PHB1 YME1L1 ATF4 TRH NR2F2 SHC2 MYOF CAVIN1 DIABLO GLI1 GAP43 CDK13 TEAD1 CLEC2A ATF2 SLC2A12 CXCL16 FBLL1 SURF1 HLA-C CREBBP MYH13 AGTR2 KERA TSC1
DYRK1A EEF2K SOCS2 ART3 ADORA3 PPP2CB EPM2A SRY DUSP1 FRG1 TRIM32 PDE4B ATP13A1 FUT2 HYLS1 TSHR PANX1 ERBB3 CCNA2 ITGB3 EIF3F CCN4 EFNB2 SLC2A11 PDK4
ETS1 PTBP2 LNPEP FSCN1 USP5 KCND2 HBD PLIN3 MYO1A SIRT2 SIRT6 CNMD PLA2G6 PPP5C IMMT IL18BP UBAP1 TRPA1 ITGB1BP2 MYC NOX5 IGLL5 FGF8 RXFP1 POPDC2
S100A6 UBE2S RTN2 DSE BCL2L11 COL6A3 SORL1 PPP6C CLEC2B C16orf82 SLMAP P4HB MBNL2 MAOA FTO GLMN PTAFR ALOX5 HTR1A RXRA HAT1 NID1 PPEF1 GZMM SERPINE2
PDCD4 TAC3 CELF4 SGK1 RPE65 TFEB VEGFD USP19 CLEC10A TAT ATP5PO IGHMBP2 PF4 ATF3 HM13 ORAI3 LATS1 RHOQ PTGER3 SERPINB1 ATP4A GNAS JUND FPGT FGF5
RET NEUROD1 RBM20 KCNK2 WNT5A CADM1 IDE ATP12A CP TPM4 KCNC4 PRNP DAND5 BCAT2 POSTN NR1D1 CTSA TFG FRZB BMP6 FSCN2 PTN SIX2 MYL7 EZR
HPGD VIPR1 SQSTM1 ZYX DAPK3 MSN SDC3 RFC2 SERPINF2 DNASE1 COL4A5 ADGRV1 KAT2B AGTRAP C3 SEMA3A SELL LMOD2 NFKBIB LCN2 HDAC3 MAP4K5 CAVIN4 HGS UGDH
PIK3C3 FYN CRK SLC25A19 FBXO40 FGF23 FBXO17 ATP5IF1 NR1H4 SLC6A2 NR1I2 MYL6B RACK1 HSPB7 IARS1 MARCKS UBR5 PPARGC1B CCKAR RFXANK CEBPB MARK3 CREM HABP2 ATP1A2
SLC27A4 SDHA IRF1 CXCR2 HBB LMNB1 HPSE ENPEP VAMP3 COX5A THRA SDC1 CTNS TYK2 CHRDL1 ENTPD1 ARHGEF1 SAA1 TGM4 AIRE MSX1 GLA DVL1 PPP4C DDIT4L
LMCD1 CDK9 PPT1 SLC17A5 NKX6-2 MYH7B FRMD6 SMYD2 COL2A1 CHRND TRIM37 CYGB FBLN2 DOK7 NME2 S100A11 HAMP ANXA1 ITGAL FADD KCNA6 IGFBP7 HCN1 AMPH GPC1
TLN2 NOTCH2 DPT SH3BGR SYNE1 MEOX1 MYL9 ANPEP WNT2 MITF STXBP3 FOSL1 DKK1 CCL7 RARS1 MUSTN1 SFRP1 AMD1 SFRP2 EPHB4 FBLN1 TBP INA THRSP

Set: vertebrate muscular system
